# GOBP_NONRIBOSOMAL_PEPTIDE_BIOSYNTHETIC_PROCESS

Organism: Mus musculus
Source: MSigDB 2026.2.Mm, GO biological process

nonribosomal peptide biosynthetic process

Members (15):
Aasdh Bdh2 Cndp2 Cryaa Eif2ak3 Gclc Gclm Ggt1 Gss Hagh Mgst2 Nfe2l2 Slc1a1 Slc1a2 Slc7a11

Exact source: GO:0019184
